ABalaapaaa
Caenorhabditis elegans, WormBase anatomy annotations

embryonic cell

Identifier: WBbt:0006732
Parent terms: is a embryonic cell

Genes expressed here (5):
- lin-26 (Transcription factor lin-26): WBPaper00040986
- elt-6 (Transcription factor elt-6): WBPaper00040986; WBPaper00004833
- cdc-5L (Cell division cycle 5-like protein): WBPaper00040986
- hcp-3 (Histone H3-like centromeric protein hcp-3): uncertain, WBPaper00005281
- egl-18 (Putative transcription factor egl-18): WBPaper00004833 | enriched, WBPaper00061340

Genes expressed here: enriched, WBPaper00061340 (298):
str-81, Y37E11AM.2, his-57, Y116F11A.1, F30B5.11, gem-4, ZK816.1, T25D3.3, dhs-24, F53H2.1, smcl-1, smrd-1, Y50D7A.1, T28A11.22, Y11D7A.8, lron-11, flh-3, fbxb-44, ccep-135, ZK402.1, tsen-34, W03H9.2, C09D4.1, igcm-4, F53A2.1,
dro-1, F17A9.4, tab-1, F13G3.6, tag-68, T10E9.14, Y57G11C.1144, flcn-1, F08C6.5, Y116F11A.3, Y75B8A.18, C05G5.5, B0205.5, F55C9.14, T04F8.9, mis-12, F49E2.5, sdz-18, sdz-9, hlh-14, Y43B11AL.1, cfz-2, rnst-2, Y11D7A.7, F35D2.3,
F35G2.1, rab-18, B0041.11, pigk-1, ucp-4, Y17G9B.8, met-1, pei-2, srlf-31, cdh-4, F48E8.8, her-1, attf-4, hmg-1.1, zag-1, sysm-1, pgp-4, fbxb-78, agef-1, F40G9.6, F15A4.2, citk-1, abhd-14, W04A8.1, fbxb-100,
cank-26, tric-1B.2, nfyb-1, asfl-1, T05A7.6, bath-5, Y57G11C.46, W08E12.9, Y75B8A.33, F52B5.7, skr-21, EEED8.15, ugt-50, fan-1, W04A8.4, hil-7, ceh-43, F55C9.15, cab-1, sft-1, cutl-9, E01G4.5, F29G9.1, C08F1.10, bath-38,
B0432.10, C09H10.4, Y46G5A.8, Y106G6H.14, anoh-2, cya-1, fbxb-7, nlr-1, fbxb-45, Y19D2B.2, chdh-1, skr-19, C40A11.6, hlh-2, Y54F10BM.9, F26F4.8, gogo-1, C42D4.18, F21D5.9, fbxb-50, his-24, mtl-1, ZK795.2, Y43F8B.19, C08F1.6,
F34D6.1, fbxb-42, T02E1.8, C15B12.9, C40A11.4, fbxc-19, T27A1.2, tub-2, M01D1.12, cnt-2, Y51H7C.15, T23F2.4, swsn-9, B0507.7, col-8, R13H4.5, T05A7.3, fbxb-115, Y58A7A.5, wdr-37, C07H4.1, oac-43, sqv-8, nrfl-1, cyn-10,
C29E4.10, oac-45, W04A8.3, W10D9.1, Y17G9B.2, F40G9.18, F40G9.15, W03D8.3, kmo-2, F38B6.6, C40A11.3, sld-5, F46C3.7, atg-9, fbxb-66, pigu-1, B0222.10, fbxb-43, nop-1, rabn-5, mab-20, cav-1, F26F12.3, fbxb-54, ttx-3,
rde-8, taf-5, C48D1.1, F39F10.3, Y47G6A.31, Y6B3B.9, 2L52.1, W05B10.4, F31E8.5, M199.2, F20C5.6, fbxb-39, C34F6.7, sdz-14, C46C11.4, F45C12.17, R11G1.2, clec-266, npp-26, fbxb-108, C26B9.1, rsa-2, fbxb-37, cls-3, fbxb-11,
Y80D3A.8, frm-4, F08D12.3, C03D6.9, pigo-1, Y43F8B.7, T28B8.1, ces-1, ZK930.6, fbxb-101, F08D12.4, Y105C5A.1268, taf-1, fbxb-63, col-86, brd-1, soem-1, K01G5.10, fbxb-102, spe-43, eak-4, C16C4.18, egl-46, lem-3, pik-1,
hil-2, lotr-1, Y11D7A.3, F48E3.6, pop-1, tcl-2, C47D12.4, F10C1.9, Y46G5A.7, hmg-11, hlh-3, cdh-3, F40G9.5, F36H5.4, rei-1, pak-2, T24D1.2, wrm-1, W04C9.5, ref-2, Y116F11A.6, mib-1, C02B10.3, ceh-87, sgo-1,
fbxb-105, ham-1, Y58A7A.4, ast-1, tmed-13, igcm-3, ptr-22, C01A2.1, fbxb-111, AH9.3, Y17G9B.11, R04E5.9, srh-173, C43D7.8, cdc-25.2, Y53C10A.10, ztf-25, erg-28, F37D6.4, unc-116, T24B8.4, fld-1, skr-20, cutl-20, C01G10.6,
athp-1, damt-1, fbxb-91, T16A1.10, daf-8, Y49E10.30, del-4, mff-2, Y45G5AM.7, W04A8.2, sto-1, Y50D7A.10, knl-2, sdz-10, T02C1.2, C02B10.4, W04A8.5, C24H12.1, ceh-44, egl-1, tiar-2, F26A1.1, cest-7
